# MYC (MYC proto-oncogene, bHLH transcription factor) (part 3 of 9)

Organism: Homo sapiens
Source: UniBind robust binding sites
Method: ChIP-seq peaks with a well-placed motif match, within 1000 bases of a transcription start site; from most of the collection's experiments

Genes with a site, most supported first, continued:
FBXL8 AC020978.4 ENSG00000289067 CMIP MVD SNAI3-AS1 SRR KCTD11 FXR2 MYH10 USP43 AC118755.2 ZNF18 ENSG00000289910 RAI1 SHMT1 ALDH3A2 LINC02693 SLC46A1 AC015917.2 PHF12 ODAD4 AC100793.2 ENSG00000291018 ENSG00000261575
UBE2Z ENSG00000248278 HLF APPBP2 ENSG00000259349 TACO1 PRKCA ATP5PD KCTD2 RNF213 NPLOC4 TSPAN10 DCXR DCXR-DT ZBTB14 RALBP1 MIB1 TTC39C TMX3 MIER2 ADAT3 SCAMP4 DOT1L KDM4B TYK2
ECSIT LINC00662 LINC02987 ANKRD27 CEBPA GPI ZFP30 MAP3K10 SERTAD3-AS1 LTBP4 ZNF526 ZNF428 NECTIN2 TMEM143 SYNGR4 BCAT2 LIN7B ZNF766 RPL28 ZNF274 SNX17 DPY30 ENSG00000288937 SOS1 AC010883.3
FANCL AC007250.1 XPO1 LOC105369167 AAK1 AC022210.2 TMEM150A GRB14 UBE2E3 ENSG00000236153 SPATS2L FASTKD2 MDH1B AAMP CAB39 NOL4L E2F1 CPNE1 RBM12 TTI1 RPRD1B NEURL2 ZNF217 ENSG00000291067 MRGBP
ARFGAP1 ATP5PF GABPA EPCIP-AS1 IFNAR2-IL10RB CBR1 ENSG00000289001 AP001432.1 CSTB ESS2 SLC25A1 CHCHD10 HSCB CHEK2 NIPSNAP1 MPST MAFF RPS19BP1 PACSIN2 PRR5 PRR5-ARHGAP8 LOC730668 NCAPH2 LMF2 RAB5A
EFHB UBE2E2-DT TGFBR2 DYNC1LI1 NKTR ABHD5 IP6K2 RNF123 MST1 HYAL3 NAA80 HEMK1 TWF2-DT C3orf52 GRAMD1C FAM86HP TRPC1 PPM1L CLCN2 SH3BP2 MRFAP1L1 ENSG00000289865 TAPT1 N4BP2 NAAA
NOAZFP SLC10A7 NR3C2 FRG1 FRG1-DT CMBL ENSG00000177738 PARP8 ENSG00000289056 MAP3K1 ENSG00000289152 TRIM23 TRAPPC13 SHLD3 ENSG00000248884 POC5 ZBED3 PDE8B CETN3 CETN3-AS1 ARAP3 ENSG00000289478 RBM27 RBM27-POU4F3 PWWP2A
TBC1D9B CDYL RREB1 EDN1 MRS2 TAP1 RPS10 RPS10-NUDT3 PPARD RPL7L1 PREP ENSG00000286084 SESN1 AKAP7 MYB PHACTR2 IGF2R SUN1 ENSG00000288962 DPY19L1 HUS1 POM121C ENSG00000242073 STEAP2 STEAP2-AS1
ARPC1B ZKSCAN1 LAMTOR4 ENSG00000288976 HBP1 CALU ZC3HAV1 TBXAS1 HIPK2 AGK AGK-DT INTS10 TNFRSF10A TNFRSF10A-DT BNIP3L SDAD1P1 PTK2B NSD3 AC087623.2 ANK1 ATP6V1H RPS20 SNORD54 ENSG00000253603 CHCHD7
RIPK2 PARAIL ATP6V1C1 AP003550.1 UTP23 RNF139-DT ENSG00000253438 LY6E ENSG00000247317 ZFP41 SACK1H IQANK1 MIR4664 GRINA DGAT1 CNTLN TLE1 TLE1-DT SPIN1 AUH AL161729.1 PRXL2C TDRD7 AL512590.3 CORO2A
UGCG SH3GLB2 LOC124900275 SEC16A RABL6 CCDC183-AS1 ACOT9 FTSJ1 MSN PRPS1 RNF113A NDUFA1 STAG2 ICMT ICMT-DT RERE NBPF1 MFSD2A PPT1 ZMPSTE24 ENSG00000259943 SMAP2 TOE1 MUTYH ZFYVE9
ENSG00000290013 ENSG00000289881 ENSG00000228175 RPL5 TLCD4 PRPF38B SLC22A15 CIART ENSG00000289041 S100A10 CACYBP LOC105371622 ZBTB41 ENSG00000290127 DENND1B KLHL12 CR2 ANGEL2 OBSCN-AS1 FH HACD1 PARGP1 TIMM23 ATOH7 DNAJB12
P4HA1 TSPAN14 PCGF5 EXOC6 PDLIM1 KAZALD1 NPM3 CNNM2 LOC107984265 SHTN1 AC023283.1 BAG3 CD81 TMEM41B RRAS2 PSMC3 SYT7 RNU2-2 PACS1 CTSF UCP2 AP003717.4 ENSG00000255136 ARRB1 NECTIN1
ENSG00000254854 NINJ2-AS1 FOXM1 RHNO1 PTMS RIMKLB ENSG00000255968 AMN1 ZCRB1 TMBIM6 CERS5 ACVR1B NR4A1 TARBP2 AC023509.3 RPS26 AC034102.3 USP15 MIR6125 SSH1 FAM222A KDM2B PITPNM2 SAP18 LOC124900339
SLC25A15 SPRYD7 RPS4XP16 KCTD12 TGDS IPO5 BIVM-ERCC5 ABHD13 CFL2 BRMS1L AL162311.3 RN7SL2 AL627171.1 ENSG00000282885 AP5M1 EXOC5 SRSF5 AC004825.2 BEGAIN BAG5 KLF13 MEIS2 EIF2AK4 SLC27A2 PRTG
SNX1 SIN3A WDR73 DET1 HDDC3 STUB1-DT NDUFB10 E4F1 CCNF FLYWCH1 ZC3H7A AC010654.1 PKD1P6 AC126763.1 MIR3180-4 ABCC1 LYRM1 AC135050.5 CFAP263 CNOT1 SLC38A7 NOL3 RIPOR1 EDC4 FCSK
ENSG00000260156 PHLPP2 AC009097.4 GAN MLYCD ZCCHC14 KLHDC4 RANGRF ENSG00000239203 USP22 GIT1 RNF135 AC138207.4 PSMD3 CNP HEXIM1 AC142472.1 GOSR2 ENSG00000261886 ENSG00000262633 KPNB1-DT CBX1 PDK2 MKS1 LPO
LOC105371841 CEP95 ENSG00000267737 AC116025.2 RAC3 AP001178.1 ARHGAP28 ENSG00000266441 CABLES1 TTC39C-AS1 B4GALT6 AC017100.1 ARK2C VPS4B ATP5F1D C19orf25 REXO1 SIRT6 ANKRD24 DPP9 SLC25A23 LOC124900430 ENSG00000267598 ASF1B ADGRL1-AS1
OCEL1 SUGP1 MAU2 ATP13A1 ARHGEF1 BCL3 ENSG00000267395 BCL2L12 IRF3 ADAM17 ENSG00000271855 CGREF1 YPEL5 HEATR5B GPATCH11 BCL11A RAB11FIP5 AC010913.1 WDR54 ENSG00000159239 C2orf81 CHST10 UBXN4 ACVR2A TLK1
LOC100289479 HNRNPA3 AC079305.3 MIR4444-1 ITPRID2 ENSG00000260742 CYP20A1 ENSG00000289294 FARSB AGAP1 TTLL9 ENSG00000286311 MANBAL SRC CTNNBL1 SACK1D PABPC1L GNAS MTG2 ENSG00000289537 CXADR ZDHHC8 KIAA1671 ENSG00000100101 NOL12
RAD18 THUMPD3 AC026191.1 NUP210 XPC LSM3 SLC4A7 OSBPL10 ZNF860 EXOG INKA1 SLMAP MITF C3orf38 DCBLD2 AC091212.1 ABHD10 ARHGAP31-AS1 KPNA1 LOC107984000 ZXDC PLXNA1 NUDT16 PIK3CB PLS1
AC072028.1 ENSG00000231770 LSG1 FYTTD1 TMEM175 GAK SH3TC1 TAPT1-AS1 MED28 MED28-DT CEP135 ANKRD17-DT SCARB2 ENSG00000284968 HSD17B11 BMPR1B ENSG00000249599 PPP3CA-DT CENPE ZGRF1 LARP7 USP38 USP38-DT ENSG00000198948 ENSG00000177822
AC108142.1 ACSL1 MYO10 PRKAA1 ENSG00000288911 ENSG00000251131 CCNO ERBIN FCHO2 ENSG00000272081 HEXB PGGT1B AC008494.3 LYRM7 SKP1 CXXC5 PRELID2 ABLIM3 FAXDC2 ZNF354A LINC01011 TDP2 ACOT13 ZNF391 PHF1
MTCH1 DST BEND6 B3GAT2 MTO1 ORC3 RARS2 RTN4IP1 QRSL1 NT5DC1 LOC124901385 RNF217 ENSG00000288520 CNKSR3 LOC101928868 GPR146 TMEM184A WIPI2 FAM220A SMIM10L3 C1GALT1 MIOS ENSG00000272894 MINDY4 ENSG00000237004
STK17A CCM2 ZNF789 MBLAC1 AC073842.2 ZNHIT1 ENSG00000277583 KIAA1549 ATP6V0E2 ATP6V0E2-AS1 TMUB1 C8orf58 R3HCC1 ENTPD4 DCTN6 DCTN6-DT PLPBP YTHDF3 ENSG00000270673 RDH10-AS1 ELOC PDP1 ENSG00000253582 RNF139 LRATD2
PTK2 PTP4A3 ASTILCS TONSL ZNF250 AK3 AL353151.2 SNAPC3 FOCAD-AS1 MTAP ENSG00000264545 TZMP1 ARHGEF39 NMRK1 OSTF1 RFK GCNT1 CEP78 ENSG00000289440 CKS2 ZNF484 CARD19 LOC101927993 NIPSNAP3A AL138895.1
ENSG00000229582 NIBAN2 CDK9 MIR3960 MIR2861 LRRC8A KYAT1 SLC2A6 BRD3OS SCML2 MED14 ENSG00000234636 ENSG00000280116 SMC1A RIBC1 WDR44 ENSG00000232412 FIRRE RAP2C LAGE3 MRPL20-AS1 ENSG00000227589 LINC01134 PHF13 TMEM51
TMEM51-AS1 DNAJC16 DDOST ZBTB40 STX12 AL020997.2 RPA2 ZNF691 ZNF691-DT PTPRF PRDX1 TMEM69 TTC39A USP24 JUN C1orf52 SELENOF ABCD3 AC118469.2 TRMT13 SASS6 TAF13 CYB561D1 AMIGO1 CSF1
STRIP1 LOC105378895 SNX27 PYGO2 ENSG00000271380 EFNA1 FAM78B TOR3A HHAT LINC00467 ENSG00000287033 ATF3 MRPL55 CCSAP DISC1 MAP3K21 RBM34 ENSG00000289114 ZBTB18 SCCPDH PROSER2 STAM STAM-DT RAB18 NCOA4
TIMM23B-AGAP6 TIMM23B PARG IPMK HK1 PPP3CB HPS6 CUEDC2 BORCS7 ENSG00000270316 AL358790.1 PCGF6 ITPRIP ENSG00000233547 BUB3 POLR2L TAF10 RNF141 IRAG1-AS1 DGKZ ENSG00000255139 MRPL16 RAB3IL1 ROM1 EML3
SPINDOC FRMD8 AP006287.2 AP001885.2 CCND1 LIPT2 LIPT2-AS1 CCDC82 JRKL RBM7 C11orf71 ENSG00000255663 TULP3 RECQL GOLT1B C2CD5 ENSG00000250166 ETNK1 ETNK1-DT MRPS35 ENSG00000256377 AMN1-AS1 ENSG00000289854 SMARCC2 AC073896.4
HSD17B6 PRIM1 LEMD3 LOC124902953 DYRK2 TMTC3 CEP290 NOPCHAP1 HRK CABP1 C12orf43 CDK2AP1 EXOSC8 SLC25A30 ENSG00000251015 KLF5 GPR180 PCCA ENSG00000274605 EMC9 TMX1 PSMA3 ACTN1 DLST LINC02288
SETD3 COA8 ENSG00000256500 ELL3 FAM81A ANXA2 VPS13C ENSG00000259251 C2CD4A SMAD6 CLK3 AC100835.1 ENSG00000173867 MAN2A2 TARS3 NHERF2 CLEC16A MIR193B BFAR AC145285.3 ENSG00000205534 KAT8 RUSF1 RUSF1-DT N4BP1
ENSG00000289119 ACD ENSG00000197943 RPS12P29 SLC16A13 VAMP2 ENSG00000263620 LINC00324 FLII ANKRD13B CCT6B ZNF830 ZNHIT3 CISD3 ATP6V0A1 ENSG00000279602 KANSL1-AS1 DYNLL2 DYNLL2-DT GPRC5C CASKIN2 SOCS3 SOCS3-DT ENSG00000289182 RAB12
MTCL1 AC009831.1 CXXC1 LOC105372126 RTTN LOC105372180 TIMM21 FBXO15 PTGR3 ATP9B NFATC1 AC004156.1 OAZ1 ENSG00000273734 FZR1 CLPP AC011491.3 TRAPPC5 SNAPC2 IL27RA AC022098.2 ENSG00000141858 BRD4 LOC124904643 EPS15L1
NR2F6 RAB3A CRTC1 PLEKHG2 ENSG00000213904 IRGQ SRRM5 ERCC1 FOSB LOC124904731 NAPA SNORD35B ZNF83 ZNF761 TPM3P9 ZSCAN5A ROCK2 CLIP4 CRIM1 CALM2 ENSG00000273269 PPP1R21 ENSG00000272663 SERTAD2 NAGK
AC007881.3 VAMP8 MIR5696 MZT2A SMPD4BP MGAT5 RND3 GPD2 NEMP2 NEMP2-DT CFLAR KLF7 GMPPA AC053503.5 ACSL3 IRS1 IDH3B ENSG00000228293 PANK2 ENSG00000229539 GPCPD1 SHLD1 TASP1 SEC23B SMIM26
ENSG00000284776 ENSG00000234832 ZNF337 ENSG00000226465 BCL2L1 RAB5IF RAB22A NKAIN4 ADAMTS1 LCA5L SH3BGR PCNT BCL2L13 CLTCL1 ENSG00000287146 ZNF70 LRP5L MTFP1 APOL2 RAC2 ANKRD54 POLR2F-AS1 TOMM22 ENSG00000228274 ENSG00000289841
BHLHE40 VHL ENSG00000272410 CTNNB1 AC006058.3 CDC25A DAG1 IP6K1 TUSC2 HESX1 EOGT ENSG00000244513 ARL6 ZNF148 ENSG00000289324 PODXL2 ENSG00000285600 ENSG00000249540 PRKCI MCCC1 ABCC5 ACAP2 IDUA ACOX3 KLF3
ENSG00000231160 USP46 USP46-DT RASL11B NMU ENSG00000289379 LEF1 MCUB TIFA ENSG00000288998 MND1 CBR4 ENSG00000251445 SAP30 WDR17 ING2 TERT TRIO ZNF622 ENSG00000289112 PLPP1 SREK1IP1 CWC27 TENT2 MTX3
MEF2C-AS1 ARRDC3-AS1 ERGIC1 CPLX2 DBN1 B4GALT7 ENSG00000272277 AL136309.4 ECI2 JARID2-AS1 LNC-LBCS H3C9P LINC01623 C6orf136 MDC1 DDX39B DDX39B-AS1 SNORD84 GPANK1 CSNK2B WHR1 DXO PPT2 PPT2-EGFL8 LOC100507547
ENSG00000285085 ENSG00000288879 TBCC RRP36 SCIRT CDC5L LRRC1-DT FOXO3 RWDD1 ENSG00000289304 DYNLT1 FAM120B GPER1 ZFAND2A ZFAND2A-DT MRPS24 GNAI1 VPS50 BAIAP2L1 CUX1 ENSG00000290830 CADPS2 IFT56 RNF32 RNF32-DT
CTSB MTUS1 MTUS1-DT RHOBTB2 ENSG00000253390 TRIM35 SARAF AC044849.1 ADAM9 TM2D2 SNAI2 ENSG00000288761 LYN TRAM1 LACTB2-AS1 MIR378D2HG FAM91A1 ENSG00000264668 PSIP1 ENSG00000287750 IPPK ERCC6L2-AS1 ERCC6L2 SEC61B ALG2
RPL35 STXBP1 NUP214 C9orf163 ENSG00000148362 TPRN ZMYND19 ENSG00000169093 RBBP7 UBQLN2 TMEM164 AURKAIP1 FNDC10 ENSG00000286989 LINC02606 LOC124903852 FBXO42 PIGV DNAJC8 GMEB1 AL009181.1 PPIH ATPAF1 NRDC IFT25
LRRC42 AC093424.1 ALG6 TMED5 CCDC18 CEPT1 DRAM2 INKA2 INKA2-AS1 TRIM45 MAN1A2 PEX11B GNRHR2 PRKAB2 ADAMTSL4 S100A2 ATP8B2 MEX3A C1orf21 C1orf21-DT AIDA BROX ENSG00000289377 ZNF672 ZMYND11
IDI1 PIP4K2A ZEB1 CREM MIR4683 ENSG00000287528 ZNF488 CCAR1 KIFBP PSAP PPP3CB-AS1 CAMK2G KIF20B AL157400.3 PI4K2A CHUK ENSG00000227492 FBXW4 AC010789.2 NFKB2 ATE1 ENSG00000226864 PKP3 TALDO1 TSSC4
SMPD1 ZNF215 AC087280.2 SBF2 TTC17 AC087276.2 SLC43A3 LPXN DTX4 VWCE TRPT1 PPP6R3 PAK1 CLNS1A RSF1 AAMDC MRE11 ANKRD49 ENDOD1 MSANTD4 POGLUT3 CLMP CDON NINJ2 CDKN1B
CMAS ITPR2 LINC00941 TUBA1B ASIC1 GLI1 PPM1H E2F7 SLC6A15 RHOF LINC01089 CCDC169 CCDC169-SOHLH2 SPRY2 ENSG00000289878 EFNB2 NAXD NAXD-AS1 F10-AS2 C14orf93 PPP1R3E RNF31 PSME2 ENSG00000259529 IRF9
ENSG00000151327 SAV1 ENSG00000289866 RBM25 ENSG00000258813 NEK9 AL049780.2 WARS1 WDR25 NIPA2 TMEM62 CEP152 ENSG00000259700 CIAO2A RPP25 TBC1D2B SH2D7 HYKK TMED3 FAH IDH2 ENSG00000259685 IGF1R ALDH1A3-AS1 FBXL16
RPUSD1 CHTF18 PAQR4 USP7-AS1 CEP20 ENSG00000280160 ENSG00000288753 CMTM4 AC027682.6 TERF2 BCAR1 NUDT7 HSBP1 CDH13-AS2 ENSG00000288849 MBTPS1 ENSG00000260018 CDH15 SLC43A2 ANKFY1 HES7 ENSG00000279152 MED9 ALKBH5 RHOT1
IKZF3 RPL27 LSM12 GPATCH8 HOXB9 RAD51C TEX14 IGBP1C MAP2K6 NHERF1 ENSG00000266036 MIR3615 GRB2 MRPL38 AANAT UBE2O SYNGR2 CANT1 CBX4 SEC11C ABHD17A MKNK2 ENSG00000290068 ELOF1 MRI1
ADGRL1 ENSG00000289330 ENSG00000289845 SUPT5H DYRK1B COQ8B TGFB1 ZNF576 DACT3 DACT3-AS1 NOP53 PIH1D1 NR1H2 LENG1 ZNF547 TRAPPC2B ENSG00000268133 EIF2AK2 ENSG00000289065 REL REL-DT C2orf42 ATP6V1B1-AS1 STAMBP MRPL19
ENSG00000232504 KCNIP3 R3HDM1 ZRANB3 COBLL1 ENSG00000232788 ENSG00000289296 MTX2 MIR7845 AC021016.3 DNAJB2 SERPINE2 ENSG00000289018 EIF4E2 TIGD1 MIR5001 ILKAP LZTS3 ENSG00000289183 NAA20 TPX2 ENSG00000289492 ADA DDX27 RIPOR3-AS1
ZFP64 GID8 RTEL1 ENSG00000237945 AGPAT3 PRMT2 USP18 LOC107985532 MIR301B SPECC1L SPECC1L-ADORA2A RASD2 MIR658 LOC124905119 ST13 XPNPEP3 CCDC134 RRP7BP MOV10L1 TYMP HACL1 PDCD6IP PDCD6IP-DT CSRNP1 TREX1
GLT8D1 CCDC66 APPL1 LRIG1 CRYBG3 ENSG00000282527 RAB7A MBD4 IFT122 PXYLP1 SERP1 ENSG00000260572 MAGEF1 LOC107986163 LPP LPP-AS2 LOC124909475 KIAA0232 SEPSECS ENSG00000281501 LIAS RPL9 SMIM14 SMIM14-DT COMMD8
LOC107986277 STBD1 ENSG00000289515 CXXC4 SGMS2 ARHGAP10 FNIP2 SH3RF1 AADAT ING2-DT FAT1 ENSG00000188002 SDHAP3 ICE1 ICE1-DT EMB PDE4D SMIM15 ENSG00000251279 NSA2 GFM2 LOX GDF9 UQCRQ HNRNPA0
PDLIM7 SLC35B3 ENSG00000285219 RNF144B H4C2 RPP21 APOM BAG6 LSM2 SNORD48 SKIC2 NELFE LEMD2 TAF11 TEAD3 TRERF1 ZNF451 PTP4A1 LOC128125822 KLHL32 PRDM1 CDK19 ASF1A HBS1L LOC124901405
PLAGL1 LINC02901 COX19 PLEKHA8 H2AZ2-DT TNS3 UPP1 GRB10 SBDS AUTS2 VPS37D TMEM120A PPP1R35 PPP1R35-AS1 AC092849.2 CEP41 CREB3L2 PARP12 SSBP1 WEE2-AS1 ENSG00000239911 PBK FZD3 LEPROTL1 ENSG00000289334
PPP2CB LINC03042 DNAJC5B SLCO5A1 SLCO5A1-AS1 GDAP1 ANKRD46 TRPS1 LOC124902026 PLIN2 TOPORS ENSG00000288684 LOC124902204 SLC31A2 STRBP PKN3 ENDOG CRAT SURF1 SURF2 BRD3 CAMSAP1 ENSG00000238058 ABCA2 PRPS2
KLHL15 POLA1 ENSG00000231566 ZNF41 TAF1 ACSL4 ENSG00000289365 ENOX2 MBNL3 RTL8A ATP11C IKBKG LINC01409 AL691432.2 NOL9 ERRFI1 ENSG00000238290 KAZN TMCO4 RSRP1 AL031432.3 PPP1R8 ENSG00000286433 SNORA73A PTPRU
MARCKSL1 MYCBP ZFP69B ZFP69B-DT ZFP69 AL139289.3 ZRANB2 RABGGTB RPF1 SLC25A24 AL359258.2 ENSG00000280186 EEIG2 ENSG00000290126 CAPZA1 ENSG00000180867 AC242426.2 PLEKHO1 MCL1 DPM3 GBA1 DUSP23 PIGM MRPS14 ASPM
NAV1 ARL8A RABIF LBR ERO1B ENSG00000289055 CDNF HSPA14 MSANTD7 ZFAND4 WASHC2A WASHC2EP NDST2 ENSG00000272916 ZNF503 ZNF503-AS2 HECTD2 OGA KCNIP2-AS1 KCNIP2 TACC2 NCR3LG1 AC124798.2 NR1H3 FTH1
ENSG00000279491 RCOR2 NUDT22 RPS6KA4 C11orf68 EMSY AP003119.3 ANKRD42 ANKRD42-DT RNF214 SORL1 ENSG00000291189 TAPBPL CD27-AS1 CHD4 ENSG00000214826 LOC374443 LOC105369728 ENSG00000291107 PYROXD1 PRICKLE1 SLC38A2-AS1 LARP4 COPZ1 HMGA2
OSBPL8 ENSG00000257526 ZDHHC17 MTERF2 LINC02985 ZCCHC8 AC127002.2 AACS LINC00327 PARP4 RNF6 AL138966.2 MTIF3 ENSG00000289827 SMAD9 FNDC3A AL137060.3 STK24 POGLUT2 RASA3 ZNF219 PSMA6 CGRRF1 DCAF5 RIOX1
AL162171.1 TDP1 ATXN3 XRCC3 CCNDBP1 AC068724.1 LOC124903478 SLC28A2-AS1 AC051619.11 GTF2A2 AC007950.2 ANP32A MPI PPCDC NMB GDPGP1 CIB1 ENSG00000284626 UNC45A LINC02351 LINS1 HAGHL ZNF213 ZNF213-AS1 CREBBP
MRTFB CCP110 CDR2 SBK1 LOC124903670 LOC112694756 ZNF768 ENSG00000278922 CLMB YWHAE P2RX5 P2RX5-TAX1BP3 AC004771.4 ALOXE3 NDEL1 CFAP52 STX8 AC104024.3 LLGL1 SPECC1-DT NATD1 SPAG5 ENSG00000227543 LNCMB1 KCNH4
MPP3 ZNF652 ZNF652-AS1 SUPT4H1 STRADA LRRC37A3 HELZ ENSG00000266473 MIR3678 TMC6 BAHCC1 LINC01970 KCTD1 ENSG00000267764 SMAD7 ADNP2 RPS15 BTBD2 TLE5 TICAM1 TRIP10 PNPLA6 STXBP2 AC008763.1 ELAVL1
ENSG00000289255 HNRNPM ENSG00000279827 KANK2 PRKCSH ODAD3 MIR1199 TECR MIR639 ADGRE3 ZNF333 ANO8 ENSG00000266904 ZNF56P FXYD5 USF2 ERF EMP3 ALDH16A1 SCAF1 RDH13 ZSCAN5A-AS1 VSNL1 DTNB AC012368.1
ARID5A SLC9A2 FHL2 RNU4ATAC ENSG00000265451 SMPD4 AC019197.1 PHOSPHO2 CFAP210 CYBRD1 ITGA6 LINC01116 LINC01117 INPP1 PGAP1 BZW1 BZW1-AS1 RETREG2 CUL3 AC010735.2 DGKD NDUFA10 SOX12 SLX4IP RALGAPA2
DNMT3B ROMO1 NFS1 EPB41L1 DSN1 YWHAB AL008725.1 TP53RK ENSG00000271784 MIR99AHG C21orf91 TIAM1 TMEM50B ITGB2 IL17RA TANGO2 MIR3618 MIR1306 ZNF74 GUCD1 HMOX1 KCTD17 POLR2F C22orf23 NDUFA6
NDUFA6-DT CHKB CHKB-DT PRRT3-AS1 SH3BP5 SNRK ANO10 NBEAL2 AC026100.1 IFT57 COX17 ITGB5 LOC105374088 UBA5 ACAD11 IL12A-AS1 C3orf80 PSMD2 PCGF3 FGFRL1 ARAP2-AS1 CENPC MOB1B MOB1B-AS1 ENSG00000284516
PDLIM5 ANKRD50 CLGN ARFIP1 TIGD4 ENSG00000287642 KLHL2 LINC02226 MIR4458HG AC091965.1 ANKH ENSG00000272057 RAD1 BRIX1 ZCCHC9 CKMT2-AS1 FEM1C DMXL1 ENSG00000249494 TXNDC15 DPYSL3 CLK4 AL138831.2 ENSG00000288904 ECI2-DT
SNRNP48 CD83 BTBD9 TFEB TAF8 PAQR8 LRRC1 AL135905.1 HMGN3-AS1 L3MBTL3 ENSG00000289851 LRP11 RAET1E-AS1 ZBTB2 SNX9 ACAT2 SOD2-OT1 CEP43 Z94721.1 ENSG00000272980 Z94721.3 SDK1 RNF216 RAPGEF5 RP9P
RP9 SEPTIN7P2 ENSG00000291208 LINC00174 LINC03011 RABGEF1 AC027644.3 SBDSP1 GTF2IRD1 AP4M1 ENSG00000232445 IFRD1 LOC128031837 ENSG00000288640 METTL2B AKR1B1 MKRN1 CASP2 ENSG00000231840 CUL1 AC073314.1 ACTR3C LRRC61 ENSG00000188707 EPHX2
LOC100130612 ZNF395 DDHD2 AC084024.4 ENSG00000289514 STAU2 HNF4G TPD52 ZFAND1 TRIQK MIR378D2 TAF2 AP005717.2 TRIB1 GPAA1 ZFTRAF1 PPP1R16A LINC02851 ACER2 AL391834.3 VCP RUSC2 ENSG00000289031 AL133477.2 PGAP4
SMC2 AL359182.1 KLF4 ENSG00000234705 RNU6ATAC RXRA BX255925.4 AKAP17A PRKX AP1S2 SYAP1 SH3KBP1 CDK16 ENSG00000196741 ZNF81 PRAF2 PLP2 ERCC6L PHKA1 DIAPH2 LONRF3 PABIR3 PABIR2 BCAP31 UBL4A
DVL1 MFN2 AL096840.2 CASP9 LINC02596 GPR3 CCDC28B PPIE TRIT1 MYCL ZNF684 OMA1 AL035411.3 DBT ENSG00000230287 ST7L SIKE1 H2AC20 ENSG00000238279 PRCC ALDH9A1 ENSG00000215838 CREG1 MPC2 DCAF6
SUCO LAMC1 RGS2 TRAF5 NENF LOC105372906 TMEM63A ARF1 SMYD3 SFMBT2 KIN ATP5F1C PTER ARHGAP21 UNC5B TMEM254 ENSG00000230091 KLLN MLDHR TBC1D12 SORBS1 DOCK1 SLC67A1 FHIP1B CNGA4
STK33 EIF4G2 TSG101 ENSG00000289499 CD44 CD44-DT RTN4RL2 CYB561A3 TMEM138 NXF1 SYVN1 B4GAT1 B4GAT1-DT AQP11 CREBZF TMEM135 CEP295 YAP1-DT SIK2 PCSK7 CEP164 AP000892.1 ARHGEF12 SORL1-AS1 STT3A
FOXRED1 SRPRA CRACR2A ENSG00000283138 VAMP1 P3H3 USP5 NECAP1 ENSG00000279865 CAPRIN2 FGD4 RPAP3 ENSG00000257433 DDX23 WNT10B DDN TFCP2 TNS2 SLC61A1 ESPL1 HOXC9 INHBE LLPH LLPH-DT APPL2
AC078874.1 TMEM263 TCHP VPS37B ANKLE2 B3GLCT MTRF1 ENSG00000290856 MIR17HG ENSG00000224418 ENSG00000259003 ENSG00000259054 ACIN1 GMPR2 NEDD8 NEDD8-MDP1 BAZ1A NIN HIF1A-AS3 SGPP1 PLEKHG3 SIPA1L1 EIF5 ENSG00000291313 ZFYVE21
SIVA1 RASGRP1 SHC4 EID1 NEDD4 TCF12 TPM1 RAB11A RPL4 SNX33 SKIC8 AC090607.5 IREB2 CTSH EFL1 SAXO2 BLM CRTC3-AS1 LRRK1 LMF1 TFAP4 NUDT16L1 ENSG00000260430 ZKSCAN2 ZKSCAN2-DT
NFATC2IP ENSG00000260219 FBXL19 BRD7 AC007493.2 AC018553.2 CCDC102A MATCAP1 ZFP90 AC126773.6 HAS3 RFWD3 TMPOP2 HSDL1 DNAAF1 C16orf95 C16orf95-DT CPNE7 ZZEF1 CYB5D2 TXNDC17 KIAA0753 LOC122526780 ENSG00000288993 ADPRM
ULK2 ALDOC AC010761.6 RAB11FIP4 MIR4734 AC006449.6 KIF18B ENSG00000267334 ENSG00000267278 SCRN2 DLX4 YPEL2 MAP3K3 RGS9 CDR2L GALK1 BAIAP2 PCYT2 DLGAP1-AS6 RAB31 MPPE1 AP001269.4 ZNF397 FECH LMAN1
CYB5A POLR2E STK11 PWWP3A REEP6 PCSK4 SH2D3A DNMT1 ICAM3 YJU2B ENSG00000266913 ADGRE2 ANKLE1 IFI30 MPV17L2 ARHGAP33 SDHAF1 EID2 GSK3A ENSG00000279539 ZNF114 ENSG00000268186 CA11 PRR12 TBC1D17
ZNF432 AC011468.5 ZNF816 ZNF816-ZNF321P AC020922.4 ERVK3-1 ZNF584 ENSG00000232098 GALNT14 STRN AHSA2P TMSB10 KCMF1 EIF2AK3-DT TTL ACTR3 ENSG00000226856 BIN1 MZT2B HAT1 ATF2 MIR933 AC096649.1 IFT70A ANKRD44
MOB4 ENSG00000289490 HES6 BOK LOC105373974 LINC03100 ENSG00000291147 ANKEF1 BTBD3 NAPB CST3 NECAB3 AL121906.1 MMP24 ZNF335 PREX1 PTPN1 CABLES2 EVA1C DONSON DOP1B SIM2 C21orf58 YPEL1 RSPH14
RAB36 CBX7 LINC01315 TTLL1 CTDSPL ENSG00000290076 EIF1B ENTPD3-AS1 NME6 SHISA5 UQCRC1 P4HTM LOC124909376 MIR191 NEK4 AC097358.2 DENND6A DENND6A-DT TMF1 USF3 POLQ HEG1 ENSG00000206417 ATP2C1 ASTE1
NEK11 DNAJC13 TFDP2 WWTR1-AS1 RNF13 FAM131A SNORD2 IL1RAP BDH1 RGS12 REST CCNG2 RASGEF1B ABCG2 CLCN3 NEIL3 ENSG00000286256 NDUFS6 ENSG00000279450 RICTOR ENSG00000289196 ITGA2 CCNO-DT SLC38A9 PLK2
MAST4 ENSG00000249085 AGGF1 ENSG00000285000 XRCC4 TMEM167A MEF2C LINC02863 NRG2 HDAC3 FBXW11 ENSG00000288799 FGFR4 N4BP3 MAPK9 MAPK9-DT BLOC1S5 BLOC1S5-TXNDC5 AL353152.2 DTNBP1 ENSG00000225173 HSPA1B ENSG00000289829 RPL10A MAPK14
ZFAND3 KIF6 NFYA TMEM14A KHDC1 LIN28B DSE MAP3K4 MAP3K4-AS1 SFT2D1 LOC100289495 RPS6KA2 ELFN1 IQCE CYTH3 ZNF12 NFE2L3 ENSG00000228015 STARD3NL BLVRA POLR2J4 ENSG00000273432 ENSG00000290872 STX1A STYXL1
MDH2 GSAP FZD1 SGCE PEG10 PRKAR2B SMIM30 ENSG00000289630 DNAJB6 FBXO25 DLC1 TUSC3 SH2D4A XPO7 NRG1 THAP1 ENSG00000286837 CHD7 DENND3 DENND3-AS1 ARC EXOSC4 ENSG00000290230 AC109322.1 SHARPIN
TJP2 GNA14-AS1 HABP4 AKNA STOM LOC102723324 MIR181A2HG DPM2 NAIF1 GLE1 RPS6KA3 PDK3 PRRG1 ENSG00000250349 PQBP1 TIMM17B ZMYM3 MAP7D3 SLC6A8 FAAP20 ENSG00000288927 LINC00339 LINC01635 ENSG00000289694 LUZP1
RNF19B CAP1 ENSG00000291138 CACHD1 LINC01359 LEPR AL513166.1 ENSG00000289544 STXBP3 GPSM2 ATXN7L2 AHCYL1 PTGFRN AL157904.1 SETDB1 LYSMD1 ENSG00000163156 AL450992.1 INTS3 GATAD2B LOC101928059 LOC105371729 KIRREL1 CDC73 SLC45A3
NUCKS1 CNIH4 FAM89A AKT3 DRC8 MASTL YME1L1 SVIL-AS1 LOC105376473 NRP1 SLC16A9 EGR2 AIFM2 VSIR ZMIZ1 FAS ACTA2 CEP55 HELLS SLC68A1 DUSP5 RAB11FIP2 CASC2 C10orf88 FUOM
LRRC56 MIR210 MIR210HG STIM1 STIM1-AS1 MIR4687 SBF2-AS1 DEPDC7 ALKBH3-AS1 AC087521.3 PRDM11 PATL1 STX3 GANAB STX5 STX5-DT SNORD27 VEGFB AP001453.1 MEN1 CDC42BPG ENSG00000279243 BANF1 EIF1AD BRMS1
AP001107.5 CLCF1 ENSG00000256514 TMEM134 EMSY-DT EED ENSG00000288809 MTMR2 RPS25 TRAPPC4 ENSG00000283704 GRAMD1B TSPAN9 AC022509.3 AC010198.1 MBD6 CTDSP2 CDK17 ANKRD13A ENSG00000280426 BRAP ACAD10 MED13L NRAV AC084018.1
ABCB9 SLC15A4 SPATA13 RASL11A NBEA MRPS31 AL138963.4 RB1 RB1-DT UBAC2 UBAC2-AS1 ZIC2 C14orf119 TRIM9 ENSG00000258537 TXNDC16 DHRS7 SYNE2 HSPA2 AF111167.1 ENSG00000289340 ENSG00000258982 ZNF839 CLBA1 ENSG00000259720
GOLGA8B CHST14 RPAP1 AC051619.6 ENSG00000285253 ARIH1 ENSG00000261423 NEO1 AKAP13 MIR7706 MESP1 METRN ENSG00000215154 LOC652276 ADCY9 ROGDI NAGPA NTAN1 CDR2-DT ENSG00000279583 ENSG00000247735 YPEL3 YPEL3-DT ZNF747-DT ZNF646
HDIP1 CIAPIN1 COQ9 TK2 CKLF CKLF-CMTM1 SLC9A5 PARD6A MIR1538 ZNF23 C16orf46 ENSG00000245059 KLHL36 ZCCHC14-DT DRC4 MIR22HG RPA1 SMYD4 KIF1C INCA1 RPL26 SCO1 DRG2 MAPK7 AC015726.2
PROCA1 TP53I13 ENSG00000290082 LRRC37B ENSG00000267446 WNT3 ENSG00000262879 COX11 STXBP4 NOG RNFT1 RNFT1-DT AC145207.2 YES1 AP000894.4 PPP4R1 CEP76 AC090206.1 ACAA2 SCARNA17 ENSG00000252139 ENSG00000267322 PMAIP1 CBARP ENSG00000267778
HMG20B PIP5K1C MPND ZNF557 MBD3L3 GCDH SYCE2 BRME1 CC2D1A MISP3 C19orf44 CALR3 FCHO1 ZNF420 AC010632.1 GMFG SAMD4B AC011445.2 AC011466.1 KCNC3 CLEC11A LOC122539214 ZNF321P ZNF17 ZNF749
ENSG00000289136 ASAP2 LOC101929691 SDC1 SLC30A6 SLC30A6-DT HNRNPLL LGALSL ENSG00000223935 ETAA1 LINC01829 AC016700.3 CCT7 HK2-DT AC021188.1 AC079447.1 C2orf15 ENSG00000289077 WIPF1 CHN1 OSBPL6 GULP1 ANKAR ENSG00000225979 NRP2
CCNYL1 SMARCAL1 ENSG00000235042 ZFAND2B AP1S3 COPS7B ENSG00000237126 AL034548.1 ZNF343 ENSG00000256566 DDRGK1 AP5S1 SEL1L2 MACROD2 BFSP1 ENSG00000279322 ACTL10 NDRG3 PCMTD2 CBR3-AS1 AP001053.1 POFUT2 ENSG00000223768 PRODHLP AL021878.2
ARFGAP3 RTL6 KIAA0930 EDEM1 EMC3 ENSG00000180385 ENSG00000291224 MKRN2 SGO1 ENSG00000231304 GOLGA4-AS1 ZNF852 TMEM158 ENSG00000289043 CCDC71 NPRL2 CYB561D2 ENSG00000272104 MANF ENSG00000288988 CHDH IL17RB FLNB TBC1D23 AC129803.1
CIP2A DZIP3 MGLL PPP2R3A DBR1 MRAS WWTR1 TSC22D2 ENSG00000244265 IL12A NCEH1 AC108667.2 MAP6D1 P3H2 P3H2-AS1 HES1 LINC01972 LINC01968 UBXN7 MELTF FAM53A LETM1 ARAP2 GNPDA2 GPAT3
STPG2 ARSJ GTF2IP12 ENSG00000291203 PRDM5 MAML3 GUCY1A1 C4orf46 ANXA2R SNX18 ELOVL7 ENSG00000285804 FOXD1 IQGAP2 F2R ENSG00000225407 MAN2A1 PHAX FBN2 PPP2CA ENSG00000270177 ENSG00000272772 PCYOX1L ENSG00000253618 RGS14
LINC00847 HEIH PHACTR1 KIF13A ENSG00000286819 Z98745.2 B3GALT4 CDKN1A PIM1 OARD1 FRS3 PRICKLE4 ENSG00000124593 AARS2 CYP39A1 SLC25A27 FBXO9 LOC128031835 OGFRL1 CDC50A TMEM30A-DT TENT5A LYRM2 MAP7 MAP7-AS1
HECA STXBP5-AS1 ULBP3 LPAL2 RAC1 ENSG00000225264 DPY19L2P3 FASTKD4 ENSG00000280890 NIPSNAP2 GUSB ASL PMS2P7 STAG3L3 CCZ1P1 ZNF394 SH2B2 LOC105375501 AC005229.4 ZNF775 CHPF2 SMARCD3 CLN8 KBTBD11-OT1 MFHAS1
PLPP5 GOLGA7 JPH1 MIR5708 AC009812.1 MTSS1 MIR1204 AC105219.2 RECQL4 LRRC14 CD274 BNC2-AS1 DENND4C RPS6 IFT74 MELK WDR38 ST6GALNAC4 BBLN CIZ1 LOC128092248 POMT1 AL445645.1 AGPAT2 TMEM141
ENSG00000272896 BX255925.1 CD99 ZNF674-AS1 ZNF674 TBC1D25 SUV39H1 KDM5C ENSG00000225046 FLNA TMEM52 AL590822.1 MORN1 RER1 PANK4 TAS1R1 MIR34AHG LNCTAM34A KIF1B EXOSC10 ENSG00000230337 MAD2L2 ENSG00000283234 GPN2 MAP3K6
AHDC1 HDAC1 BMP8B LOC101929536 LINC02811 ENSG00000287587 LEPROT SLC35D1 KCNC4-DT RAP1A MAGI3 VANGL1 CD101-AS1 LIX1L H2BC21 CDC42SE1 GABPB2 POGZ TUFT1 AL365436.2 S100A16 AL353807.2 GON4L SSR2 PMF1
PMF1-BGLAP PPOX ENSG00000290115 CD247 FMO4 LINC01686 CD46 KCNH1 ENSG00000234233 RAB3GAP2 HLX HLX-AS1 ENSG00000289142 ENSG00000227925 IBA57-DT PITRM1 CAMK1D ARHGAP12 CUL2 AL392046.1 MICU1 PRXL2A RPP30 UBTD1 R3HCC1L
GSTO2 BET1L CD81-AS1 FAM86GP DENND2B ABTB2 ATG13 HARBI1 ACP2 TEX54 PLCB3 AIP NUMA1 UVRAG ENSG00000255507 CCDC83 ENSG00000279742 FUT4 CENATAC ENSG00000255121 NFRKB ENSG00000269968 ATN1 FAM234B DENND5B-AS1
YARS2 AC087588.3 ATG101 PFDN5 ENSG00000288663 HOXC13 HOXC13-AS ESYT1 AC034102.6 RNF41 STAT2 B4GALNT1 ENSG00000245904 VEZT FGD6 CABP1-DT AC084018.2 SETD1B B3GNT4 TNFRSF19 CCDC122 LACC1 FBXL3 MYCBP2-AS1 AL354811.1
DZIP1 AL442067.3 TTC5 AL356019.1 SLC7A8 AP1G2 MIA2 MIA2-AS1 GPR137C GCH1 PPP2R5E ENSG00000261242 HSPA2-AS1 VTI1B ACOT2 TTLL5 ERG28 RIN3 LYSET MOAP1 ENSG00000259066 SLC25A29 ENSG00000289049 PPP2R5C INF2
MTMR10 KATNBL1 EMC4 SLC12A6 TSLIG3B FSIP1 LOC105370941 MFAP1 ARPP19 PIGB PIGBOS1 MYO1E AC013553.3 ZWILCH EWSAT1 UBL7 UBL7-DT PTPN9 MORF4L1 MESD CPEB1 CPEB1-AS1 MRPS11 MRPL46 RN7SL346P
JMJD8 UBE2I CRAMP1 PKD1 MIR3180-5 CORO7-PAM16 CORO7 AC087190.2 DEXI SNN ENSG00000262420 PARN KDM8 MAPK3 CD2BP2 NETO2 ENSG00000260281 GINS3 AC009118.2 CARMIL2 DDX19B CALB2 MEAK7 CHMP1A SPATA33
PFN1 BACC1 CNTROB TRAPPC1 PMP22 LOC124903931 TRIM16 NLK AC002094.4 MYO18A ENSG00000264300 MLLT6 CDC6 PLEKHH3 DHX8 ETV4 HDAC5 ENSG00000233483 FAM117A INTS2 METTL2A AXIN2 RAB37 CDK3 SLC38A10
AC132872.1 GALNT1 MBP SHFL DOCK6 ZNF627 HOOK2 FARSA AP1M1 AC020911.3 PGPEP1 RGS9BP ENSG00000288942 ZNF850 ZNF850-DT ZNF607 ENSG00000267552 SPINT2 C19orf33 ECH1 LRFN1 ITPKC ZNF575 EML2 NPAS1
KPTN ENSG00000268061 CYTH2 LOC105372430 RRAS ETFB ENSG00000269403 NAT14 ZNF552 MAPRE3 IFT172 MAP4K3 MAP4K3-DT SLC1A4 AC022201.2 EVA1A ENSG00000186854 MITD1 MRPL30 IL18R1 ERCC3 AC068282.1 ORC4 MBD5 ARL6IP6
TANC1 AC074286.1 TYW5 MAIP1 FZD5 CHPF TMEM198 OBSL1 LOC124907995 ERFE RNPEPL1 PPP1R7 PASK DNAAF9 FERMT1 DZANK1 POLR3F ZNF341 LOC124904890 CEP250 RALGAPB CHD6 MYBL2 SYS1 SYS1-DBNDD2
